Organism: Caenorhabditis elegans
Source: WormEnrichr library GO Biological Process 2018
Set type: genes annotated to a Gene Ontology biological process

Genes (25):
- dpm-1 (Dolichol-phosphate mannosyltransferase subunit 1)
- dpm-3 (putative dolichol-phosphate mannosyltransferase subunit 3)
- pigv-1 (GPI mannosyltransferase pigv-1)
- ldp-1 (Lipid droplet localized protein)
- C14B9.3 (uncharacterized protein)
- ndab-2 (Acyl carrier protein)
- T23B12.5 (Post-GPI attachment to proteins factor 2)
- mppe-1 (Metallophosphoesterase 1 homolog)
- ZK792.7 (Calcineurin-like phosphoesterase domain-containing protein;Inner membrane protein)
- bus-24 (Post-GPI attachment to proteins factor 2-like)
- pigb-1 (Mannosyltransferase)
- F22F7.2 (Saccharopine dehydrogenase NADP binding domain-containing protein)
- ndab-1 (Acyl carrier protein)
- pgap-3 (Post-GPI attachment to proteins factor 3)
- bre-3 (Beta-1,4-mannosyltransferase bre-3)
- pign-1 (GPI ethanolamine phosphate transferase 1)
- pgap-2 (Post-GPI attachment to proteins factor 2)
- pigw-1 (Phosphatidylinositol-glycan biosynthesis class W protein)
- pigo-1 (GPI ethanolamine phosphate transferase 3)
- ZK185.4 (Frag1/DRAM/Sfk1)
- pigg-1 (GPI ethanolamine phosphate transferase 2;GPI ethanolamine phosphate transferase 2 C-terminal domain-containing protein)
- F36H9.5 (uncharacterized protein)
- F49E12.12 (uncharacterized protein)
- piga-1 (PIGA GPI anchor biosynthesis domain-containing protein)
- Y38F1A.8 (Serpentine Receptor, class T)

Gene set: glycolipid biosynthetic process (GO:0009247)
